Organism: Homo sapiens
Source: Enrichr library Rummagene signatures
Set type: gene sets mined from supplementary tables of open-access papers
Resource: https://rummagene.com/

Labelled up (13):
SPEN, PDXDC1, GPRC5C, PITPNC1, LPCAT1, PDXDC2P, THRA, PPP1R3G, GRAMD1A, CDC42SE2, FMNL3, LHFPL2, AHNAK

Set: PMC9538974-JCB 202111137 TableS3.xlsx-AD16 EX527 Up Genes GO BP-Unnamed 154
Study: PMC9538974
